Organism: Homo sapiens
Source: Gene Ontology annotations
Aspect: molecular function
Evidence codes: IBA biological aspect of ancestor; IDA direct assay; IEA electronic annotation; IMP mutant phenotype; ISS sequence or structural similarity; TAS traceable author statement

Genes annotated directly (14):
- CHRNA3: enables, IDA PMID:8906617; IEA
- CHRNB1: contributes to, IMP PMID:8651643; IMP PMID:8872460
- CHRNB3: contributes to, IBA
- CHRNG: enables, TAS PMID:3967651
- CHRNA4: contributes to, IEA | enables, IDA PMID:8906617; IEA
- CHRNA1: contributes to, IBA; IEA; ISS PMID:8872460 | enables, TAS PMID:7619526
- CHRNA6: contributes to, IBA | enables, TAS PMID:8906617; IEA
- ANXA9 (annexin A9): enables, IDA PMID:10899159
- CHRNA2: enables, IDA PMID:8906617; IEA
- CHRNE: enables, TAS PMID:8872460
- CHRNB2: enables, IDA PMID:8906617; IEA
- CHRNB4: enables, IDA PMID:8906617; IEA
- CHRNA7: enables, IDA PMID:8906617; IEA
- CHRNA5: enables, IDA PMID:1542648

Further genes annotated to more specific terms (5):
CHRM1 CHRM2 CHRM3 CHRM4 CHRM5

GO term: acetylcholine receptor activity
Combining with an acetylcholine receptor ligand and transmitting the signal from one side of the membrane to the other to initiate a change in cell activity.
Identifier: GO:0015464
Parent terms: is a transmembrane signaling receptor activity; is a postsynaptic neurotransmitter receptor activity
Child terms with annotated genes: G protein-coupled acetylcholine receptor activity (5)
